Organism: Homo sapiens
Source: Harmonizome dataset GO Biological Process Annotations 2025
Set type: biological process
Association: gene-biological process associations from curated gene annotations
Measurement: association by literature curation

Genes (10):
- ERRFI1 (ERBB receptor feedback inhibitor 1)
- STRA6 (signaling receptor and transporter of retinol STRA6)
- BMP4 (bone morphogenetic protein 4)
- WNT7B (Wnt family member 7B)
- GRHL2 (grainyhead like transcription factor 2)
- FOXJ1 (forkhead box J1)
- FGF10 (fibroblast growth factor 10)
- PKD1 (polycystin 1, transient receptor potential channel interacting)
- RCN3 (reticulocalbin 3)
- ASCL1 (achaete-scute family bHLH transcription factor 1)

Gene list: lung epithelium development
The biological process whose specific outcome is the progression of the lung epithelium from an initial condition to its mature state. This process begins with the formation of lung epithelium and ends with the mature structure. The lung epithelium is the specialized epithelium that lines the inside of the lung. (Gene Ontology, GO_0060428)
Link: http://amigo.geneontology.org/amigo/term/GO:0060428
